Organism: Drosophila melanogaster
Source: Gene Ontology annotations
Aspect: biological process
Evidence codes: IBA biological aspect of ancestor; IC inferred by curator; IMP mutant phenotype

Genes annotated directly (6):
- thoc7 (thoc7): involved in, IC PMID:15133499
- thoc6 (thoc6): involved in, IC PMID:15133499
- Hpr1 (Hpr1): involved in, IMP PMID:15133499
- tho2 (tho2): involved in, IMP PMID:15133499
- Nup160 (Nucleoporin 160kD): involved in, IBA
- thoc5 (thoc5): involved in, IC PMID:15133499

GO term: mRNA export from nucleus in response to heat stress
The directed movement of mRNA from the nucleus to the cytoplasm during a heat stimulus, a temperature stimulus above the optimal temperature for the organism; in particular, a process that enables an organism withstand exposure to temperatures that would otherwise lethally impair poly(A)+ mRNA-nucleus export.
Identifier: GO:0031990
Synonyms: mRNA export from cell nucleus during heat stress
Parent terms: is a mRNA export from nucleus; is a cellular response to heat; is a response to nitrogen compound
